ventral cord disorganized
Caenorhabditis elegans, WormBase phenotype annotations

The longitudinal nerve cord of the midbody region, connecting the nerve ring and tail ganglia, is not arranged in the same manner as control animals.

Identifier: WBPhenotype:0000516
Parent terms: is a ventral cord patterning variant

Genes whose perturbation gives this phenotype (4):
- ten-1 (EGF-like domain-containing protein;Teneurin-1;Tox-GHH domain-containing protein): (RNAi) WBPaper00025239
- unc-3 (Transcription factor unc-3): (allele) WB:WBVar00142937; (allele) WB:WBVar00142996
- unc-5 (Netrin receptor unc-5): (allele) WB:WBVar00142936
- unc-6 (Netrin unc-6): (allele) WB:WBVar00142950
